DG(18:1n9/0:0/20:1n9)
Homo sapiens, Harmonizome dataset HMDB Metabolites of Enzymes

Link: http://www.hmdb.ca/metabolites/HMDB56198
Set type: metabolite
Association: protein-metabolite associations by manual literature curation
Measurement: association by literature curation

Genes (108):
- DGKE (diacylglycerol kinase epsilon)
- DGAT1 (diacylglycerol O-acyltransferase 1)
- PLCB3 (phospholipase C beta 3)
- UNC13A (unc-13 homolog A)
- TRPC6 (transient receptor potential cation channel subfamily C member 6)
- PLCE1 (phospholipase C epsilon 1)
- PLCG1 (phospholipase C gamma 1)
- AGK (acylglycerol kinase)
- RASGRP1 (RAS guanyl releasing protein 1)
- DGKQ (diacylglycerol kinase theta)
- KSR2 (kinase suppressor of ras 2)
- DGAT2 (diacylglycerol O-acyltransferase 2)
- DGKB (diacylglycerol kinase beta)
- DEF8 (differentially expressed in FDCP 8 homolog)
- PLEKHM1 (pleckstrin homology and RUN domain containing M1)
- RASGRP4 (RAS guanyl releasing protein 4)
- SLC27A1 (solute carrier family 27 member 1)
- CDC42BPB (CDC42 binding protein kinase beta)
- PLCB2 (phospholipase C beta 2)
- CDS1 (CDP-diacylglycerol synthase 1)
- LIPE (lipase E, hormone sensitive type)
- AWAT1 (acyl-CoA wax alcohol acyltransferase 1)
- PLCZ1 (phospholipase C zeta 1)
- RASSF1 (Ras association domain family member 1)
- DGKH (diacylglycerol kinase eta)
- PLCH2 (phospholipase C eta 2)
- PNLIPRP2 (pancreatic lipase related protein 2 (gene/pseudogene))
- SGMS2 (sphingomyelin synthase 2)
- LIPF (lipase F, gastric type)
- PITPNM1 (phosphatidylinositol transfer protein membrane associated 1)
- GMIP (GEM interacting protein)
- CDC42BPG (CDC42 binding protein kinase gamma)
- DGKK (diacylglycerol kinase kappa)
- AWAT2 (acyl-CoA wax alcohol acyltransferase 2)
- TNS2 (tensin 2)
- PRKCQ (protein kinase C theta)
- KSR1 (kinase suppressor of ras 1)
- PRKCI (protein kinase C iota)
- PLCG2 (phospholipase C gamma 2)
- PNPLA2 (patatin like domain 2, triacylglycerol lipase)
- PGS1 (phosphatidylglycerophosphate synthase 1)
- PRKCZ (protein kinase C zeta)
- PLPP2 (phospholipid phosphatase 2)
- CEL (carboxyl ester lipase)
- PNLIPRP1 (pancreatic lipase related protein 1)
- MOGAT3 (monoacylglycerol O-acyltransferase 3)
- PNLIP (pancreatic lipase)
- DGKG (diacylglycerol kinase gamma)
- PNPLA4 (patatin like domain 4, phospholipase and triacylglycerol lipase)
- RAF1 (Raf-1 proto-oncogene, serine/threonine kinase)
- PLCD4 (phospholipase C delta 4)
- MOGAT1 (monoacylglycerol O-acyltransferase 1)
- UNC13B (unc-13 homolog B)
- LIPG (lipase G, endothelial type)
- ARHGEF28 (Rho guanine nucleotide exchange factor 28)
- PRKD2 (protein kinase D2)
- DGKI (diacylglycerol kinase iota)
- ROCK1 (Rho associated coiled-coil containing protein kinase 1)
- DAGLA (diacylglycerol lipase alpha)
- PLPP1 (phospholipid phosphatase 1)
- ARAF (A-Raf proto-oncogene, serine/threonine kinase)
- STAC3 (SH3 and cysteine rich domain 3)
- UNC13C (unc-13 homolog C)
- CDIPT (CDP-diacylglycerol--inositol 3-phosphatidyltransferase)
- VAV2 (vav guanine nucleotide exchange factor 2)
- ARHGAP45 (Rho GTPase activating protein 45)
- PRKD1 (protein kinase D1)
- CHPT1 (choline phosphotransferase 1)
- PLEKHM3 (pleckstrin homology domain containing M3)
- ROCK2 (Rho associated coiled-coil containing protein kinase 2)
- PRKD3 (protein kinase D3)
- LPL (lipoprotein lipase)
- PRKCG (protein kinase C gamma)
- VAV3 (vav guanine nucleotide exchange factor 3)
- TRPC3 (transient receptor potential cation channel subfamily C member 3)
- PRKCD (protein kinase C delta)
- DGAT2L6 (diacylglycerol O-acyltransferase 2 like 6)
- RAPGEF2 (Rap guanine nucleotide exchange factor 2)
- PRKCE (protein kinase C epsilon)
- PNLIPRP3 (pancreatic lipase related protein 3)
- CDS2 (CDP-diacylglycerol synthase 2)
- BRAF (B-Raf proto-oncogene, serine/threonine kinase)
- PRKCH (protein kinase C eta)
- PLCD1 (phospholipase C delta 1)
- AKAP13 (A-kinase anchoring protein 13)
- PRKCB (protein kinase C beta)
- DGKA (diacylglycerol kinase alpha)
- TRPC7 (transient receptor potential cation channel subfamily C member 7)
- RASGRP2 (RAS guanyl releasing protein 2)
- PCYT1A (phosphate cytidylyltransferase 1A, choline)
- DAGLB (diacylglycerol lipase beta)
- ARHGAP29 (Rho GTPase activating protein 29)
- MOGAT2 (monoacylglycerol O-acyltransferase 2)
- PRKCA (protein kinase C alpha)
- PLCD3 (phospholipase C delta 3)
- GAL3ST1 (galactose-3-O-sulfotransferase 1)
- PNPLA3 (patatin like domain 3, 1-acylglycerol-3-phosphate O-acyltransferase)
- MYO9B (myosin IXB)
- SGMS1 (sphingomyelin synthase 1)
- LIPC (lipase C, hepatic type)
- CIT (citron rho-interacting serine/threonine kinase)
- PLPP3 (phospholipid phosphatase 3)
- PLCB1 (phospholipase C beta 1)
- PLCH1 (phospholipase C eta 1)
- PLCB4 (phospholipase C beta 4)
- DGKD (diacylglycerol kinase delta)
- ARHGEF2 (Rho/Rac guanine nucleotide exchange factor 2)
- CDC42BPA (CDC42 binding protein kinase alpha)
